# regulation of neuroblast proliferation (GO:1902692)

Organism: Mus musculus
Source: miEAA, GO Annotations indirect mature

microRNAs (17):
mmu-miR-1192, mmu-miR-124-3p, mmu-miR-1894-5p, mmu-miR-1901, mmu-miR-205-5p, mmu-miR-26a-5p, mmu-miR-3065-5p, mmu-miR-3100-5p, mmu-miR-3109-3p, mmu-miR-337-3p, mmu-miR-3473c, mmu-miR-450b-3p, mmu-miR-495-3p, mmu-miR-541-5p, mmu-miR-692, mmu-miR-712-5p, mmu-miR-7b-5p
